# myopia

Organism: Rattus norvegicus
Source: Alliance of Genome Resources disease annotations
Evidence codes: IEA electronic annotation

A refractive error characterized by the inability to see farther objects clearly.

Associated genes (23):
- Adora2a (adenosine A2a receptor): implicated via orthology, IEA based on Adora2a (Mmu)
- Arr3 (arrestin 3): implicated via orthology, IEA based on ARR3 (Hsa)
- Col1a1 (collagen type I alpha 1 chain): implicated via orthology, IEA based on COL1A1 (Hsa)
- Col2a1 (collagen type II alpha 1 chain): implicated via orthology, IEA based on COL2A1 (Hsa)
- Cpsf1 (cleavage and polyadenylation specific factor 1): implicated via orthology, IEA based on CPSF1 (Hsa)
- Fbn1 (fibrillin 1): implicated via orthology, IEA based on FBN1 (Hsa)
- Hgf (hepatocyte growth factor): implicated via orthology, IEA based on HGF (Hsa)
- Igf1 (insulin-like growth factor 1): implicated via orthology, IEA based on IGF1 (Hsa)
- Lama2 (laminin subunit alpha 2): implicated via orthology, IEA based on LAMA2 (Hsa)
- Loxl3 (lysyl oxidase-like 3): implicated via orthology, IEA based on LOXL3 (Hsa)
- Lrp2 (LDL receptor related protein 2): implicated via orthology, IEA based on lrp2a (Dre)
- Lrpap1 (LDL receptor related protein associated protein 1): implicated via orthology, IEA based on LRPAP1 (Hsa), lrpap1 (Dre)
- Lum (lumican): implicated via orthology, IEA based on LUM (Hsa), lum (Dre)
- Mmp2 (matrix metallopeptidase 2): implicated via orthology, IEA based on MMP2 (Hsa)
- P4ha2 (prolyl 4-hydroxylase subunit alpha 2): implicated via orthology, IEA based on P4HA2 (Hsa)
- Parl (presenilin associated, rhomboid-like): implicated via orthology, IEA based on PARL (Hsa)
- Pax6 (paired box 6): implicated via orthology, IEA based on PAX6 (Hsa)
- Primpol (primase and DNA directed polymerase): implicated via orthology, IEA based on PRIMPOL (Hsa)
- Rasgrf1 (RAS protein-specific guanine nucleotide-releasing factor 1): implicated via orthology, IEA based on RASGRF1 (Hsa)
- Slc39a5 (solute carrier family 39 member 5): implicated via orthology, IEA based on SLC39A5 (Hsa)
- Tymp (thymidine phosphorylase): implicated via orthology, IEA based on SCO2 (Hsa)
- Vdr (vitamin D receptor): implicated via orthology, IEA based on VDR (Hsa)
- Zfp644 (zinc finger protein 644): implicated via orthology, IEA based on ZNF644 (Hsa)

Further genes annotated to more specific terms (23):
Cabp4, Cacna1f, Gnat1, Gnb3, Gpr179, Grk1, Grm6, Gucy2e, Gzf1, Lrit3, Nyx, Pde6b, Rho, RT1-B, RT1-Bb, Sag, Slc24a1, Slitrk6, Trpm1, Trpv3, Vps13a, Vps13b, Vps13c

Identifier: DOID:11830
Synonyms: myopias; near-sightedness; nearsightedness; near vision; short-sightedness
Parent terms: is a refractive error
Child terms with annotated genes: congenital stationary night blindness (16); joint laxity, short stature, and myopia (1); Donnai-Barrow syndrome (1); multiple epiphyseal dysplasia with myopia and deafness (1); Cohen syndrome (3); degenerative myopia (3); High Myopia (1)
